Organism: Mus musculus
Source: miEAA, miRWalk GO mature

microRNAs (7):
- mmu-miR-124-3p
- mmu-miR-133a-3p
- mmu-miR-136-5p
- mmu-miR-1a-3p
- mmu-miR-206-3p
- mmu-miR-30e-5p
- mmu-miR-324-3p

microRNA set: GO0006303 double strand break repair via nonhomologous end joining
